Gene list: Chronic eosinophilic leukemia ORPHA:168940
Species: Homo sapiens
Database: Enrichr library Orphanet Augmented 2021
Set type: genes associated with a disease
Resource: http://www.orphadata.org/

Genes (102):
ABI3BP, ADAMTS2, ANGPTL2, ANK2, APLF, ARMH4, ASPN, CALHM5, CCDC102B, CCDC80, CDH11, CDR1, CEP170, CHD9, COG6, COL11A1, COL14A1, COL1A2, COL6A3, CSMD2, DCN, DDR2, DGKI, DOCK7, EEA1,
ELN, FBN1, FER, FIBIN, FILIP1L, FIP1L1, FKBP7, GREM1, GRIA3, HAS2, HOOK3, HYCC1, ITGA11, JAM2, JAM3, KATNAL1, KCNT2, LAMA2, LAMA4, LDB2, LHFPL6, LRCH2, LSAMP, LUM, MAN1A2,
MAP1A, MAP4K5, MASP1, MYLK, MYO9A, NBAS, NEK1, NEMF, NEXN, NID2, PAMR1, PCDH18, PDE5A, PDGFRA, PDZRN3, PEAK1, PIBF1, POSTN, PPIL4, PPP1R12A, PRKG1, PRRX1, RBMS3, REV3L, RUNX1T1,
SEC31A, SEMA5A, SENP6, SEPTIN11, SEPTIN7, SGCD, SGIP1, SKIC3, SLIT3, SMARCA5, SPARC, STRN3, SULF1, TBCK, TCF12, TCF4, THY1, TRIP11, USP47, VSTM4, ZC3H13, ZEB1, ZFR, ZMYM4, ZNF385D,
ZNF521, ZNF644
